Organism: Xenopus tropicalis
Source: Gene Ontology annotations
Aspect: biological process
Evidence codes: IBA biological aspect of ancestor; IC inferred by curator; IEA electronic annotation; ISS sequence or structural similarity

Genes annotated directly (2):
- cirbp (cold inducible RNA binding protein): acts upstream of or within, ISS; IEA
- mapk8 (mitogen-activated protein kinase 8): acts upstream of or within positive effect, IC (occurs in cranial neural crest) PMID:28427856

Genes annotated directly: acts upstream of or within, IEA (4):
- itgb1bp1 (integrin subunit beta 1 binding protein 1)
- lama5 (laminin subunit alpha 5)
- cxcr4 (C-X-C motif chemokine receptor 4)
- pdgfrb (platelet-derived growth factor receptor, beta polypeptide)

Genes annotated directly: acts upstream of or within, ISS (6):
cul3, nr6a1, rasgef1a, shroom2, tnfaip1, usp33

Genes annotated directly: acts upstream of or within, IEA | involved in, IBA (7):
pdgfra, podxl, dock5, dchs1, bcar1, nedd9, pak1

Genes annotated directly: involved in, IBA (115):
- cdh13 (cadherin 13)
- crk (v-crk avian sarcoma virus CT10 oncogene homolog)
- gpc4 (glypican 4)
- cdh6 (cadherin 6)
- cdh3 (cadherin 3)
- cdh10 (cadherin 10, type 2 (T2-cadherin))
- LOC100491722
- lamb3 (laminin subunit beta 3)
- efs (embryonal Fyn-associated substrate)
- gpc2 (glypican 2)
- gpc6 (glypican 6)
- scrib
- axl (AXL receptor tyrosine kinase)
- lamb1 (laminin subunit beta 1)
- dock2 (dedicator of cytokinesis 2)
- fscn1 (fascin actin-bundling protein 1)
- cass4 (Cas scaffold protein family member 4)
- tyro3 (TYRO3 protein tyrosine kinase)
- itgb4 (integrin subunit beta 4)
- kit (KIT proto-oncogene receptor tyrosine kinase)
- cdh7 (cadherin 7)
- ctnna2 (catenin alpha 2)
- pak3 (p21 protein (Cdc42/Rac)-activated kinase 3)
- kdrl (kinase insert domain receptor like)
- fscn2 (fascin actin-bundling protein 2, retinal)
- mertk (MER proto-oncogene, tyrosine kinase)
- coro1a (coronin, actin binding protein, 1A)
- arpc5 (actin related protein 2/3 complex subunit 5)
- cdh19 (cadherin 19, type 2)
- wwc3 (WWC family member 3)
- XB5969698 (provisional ortholog of laminin subunit beta 4)
- cdh16 (cadherin 16)
- nde1 (nudE neurodevelopment protein 1)
- cd2ap (CD2-associated protein)
- clec14a (C-type lectin domain family 14 member A)
- gpc1 (glypican 1)
- cdh2 (cadherin 2)
- csf1r (colony stimulating factor 1 receptor)
- cdh12 (cadherin 12, type 2 (N-cadherin 2))
- cdh24 (cadherin 24)
- cdh20 (cadherin 20)
- gpc3 (glypican 3)
- nckap1l (NCK-associated protein 1-like)
- lrrc1 (leucine rich repeat containing 1)
- ctnna1 (catenin alpha 1)
- cdh5 (cadherin 5)
- gpc5 (glypican 5)
- pik3c2b (phosphatidylinositol-4-phosphate 3-kinase catalytic subunit type 2 beta)
- LOC116410963
- vav2 (vav guanine nucleotide exchange factor 2)
- fmnl3 (formin like 3)
- lamb4 (laminin subunit beta 4)
- apc (adenomatous polyposis coli)
- cd248 (CD248 molecule)
- apc2 (adenomatosis polyposis coli 2)
- cdh17 (cadherin 17)
- hcls1 (hematopoietic cell-specific Lyn substrate 1)
- crkl (v-crk avian sarcoma virus CT10 oncogene homolog-like)
- itgb8 (integrin subunit beta 8)
- rhoa.2 (ras homolog gene family, member A, gene 2)
- cdh4 (cadherin 4)
- flt3 (fms related tyrosine kinase 3)
- tgfbr3 (transforming growth factor beta receptor III)
- fmnl1 (formin like 1)
- vav3 (vav guanine nucleotide exchange factor 3)
- dock1 (dedicator of cytokinesis 1)
- cdh9 (cadherin 9, type 2 (T1-cadherin))
- flt4 (fms related tyrosine kinase 4)
- nck1 (NCK adaptor protein 1)
- pak2 (p21 protein (Cdc42/Rac)-activated kinase 2)
- celsr3 (cadherin EGF LAG seven-pass G-type receptor 3)
- vav1 (vav guanine nucleotide exchange factor 1)
- pik3cg (phosphatidylinositol-4,5-bisphosphate 3-kinase catalytic subunit gamma)
- carmil1 (capping protein regulator and myosin 1 linker 1)
- itgb3 (integrin subunit beta 3)
- syde2 (synapse defective 1, Rho GTPase, homolog 2)
- rhoa (ras homolog family member A)
- carmil3 (capping protein regulator and myosin 1 linker 3)
- cdh8 (cadherin 8)
- cd151 (CD151 molecule (Raph blood group))
- cdh11 (cadherin 11)
- jam3 (junctional adhesion molecule 3)
- coro7 (coronin 7)
- ndel1 (nudE neurodevelopment protein 1 like 1)
- arpc5l (actin related protein 2/3 complex subunit 5-like)
- cd63l (Novel Trtraspanin family protein loc733535 [provisional])
- pik3c2g (phosphatidylinositol-4-phosphate 3-kinase catalytic subunit type 2 gamma)
- sh3kbp1 (SH3-domain kinase binding protein 1)
- pik3cb (phosphatidylinositol-4,5-bisphosphate 3-kinase catalytic subunit beta)
- itgb1 (integrin subunit beta 1)
- itgb5 (integrin subunit beta 5)
- cdh26 (cadherin 26)
- nck2 (NCK adaptor protein 2)
- cdh1 (cadherin 1, type 1)
- LOC100494394 (netrin-4)
- fat3 (FAT atypical cadherin 3)
- fat1 (FAT atypical cadherin 1)
- rhof (ras homolog family member F (in filopodia))
- rhoc (ras homolog family member C)
- pik3ca (phosphatidylinositol-4,5-bisphosphate 3-kinase catalytic subunit alpha)
- ntn4 (netrin 4)
- itgb6 (integrin subunit beta 6)
- LOC101733157 (cadherin-related family member 5)
- cdh18 (cadherin 18)
- cdh15 (cadherin 15)
- cdh22 (cadherin 22)
- kdr (kinase insert domain receptor)
- LOC100492690 (cadherin-like protein 26)
- asap3 (ArfGAP with SH3 domain, ankyrin repeat and PH domain 3)
- nckap1 (NCK-associated protein 1)
- cdhr2 (cadherin related family member 2)
- itgbl1 (integrin subunit beta like 1)
- cttn (cortactin)
- usp9x (ubiquitin specific peptidase 9 X-linked)
- pik3c2a (phosphatidylinositol-4-phosphate 3-kinase catalytic subunit type 2 alpha)

Further genes annotated to more specific terms (123):
nav1 wnt11 snai2 LOC101732853 dcdc2 aplnr coro1c astn1 ccr6 umod.3 scg2 gpr25 KIAA0319L ccr8 ptp4a3 selplg sema6c sema3fl tns1 sox10 rhog agtr2 podxl2 ccr7 cxcl12
sema4a LOC116406955 arhgap24 amotl2 LOC116407814 itga7 tes loxl2 sema4b umod sema7a sh3rf1 dcx reln plat plekhg5 LOC101731793 abi1 LOC116407813 jagn1 LOC100491716 sema3d agtr1 sema3c sema4c
lgals3 ackr4 sema3f rac3 amotl1 LOC116408688 aga cd99 akirin1 dcc sema3a thdl17 nrp1 itga3 snai1 sema3e itgb2 bdkrb2 phactr4 cxcl16 cxcr3 foxd1 ccr9 spib dock4
sema3b LOC116407732 sema4d srf neo1 LOC101733812 flrt3 ankrd22 LOC100496148 foxb1 ccr2 amot ndnf tbx21 tgfb1i1 sema6a LOC116406496 sema6b dab1 dazl cxcr5 cxcr2 astn2 pomgnt2 ccr3
sema5b itgb7 megf10 selp sema6d ccr10 aamp s100p rxfp4 abi2 KIAA0319 pwwp2a pxn sdccag8 iqgap1 itga6 abi3 acap3 hmgn1 elp3 pwwp2b pikfyve cemip2

GO term: cell migration
The controlled self-propelled movement of a cell from one site to a destination guided by molecular cues.
Identifier: GO:0016477
Parent terms: is a cell motility
Child terms with annotated genes: ameboidal-type cell migration (38); neuron migration (20); primordial germ cell migration (2); muscle cell migration (4); hypothalamus cell migration (2); forebrain cell migration (1); hematopoietic stem cell migration (1); endothelial cell migration (7); wound healing, spreading of cells (4); leukocyte migration (33); cell chemotaxis (32); cell migration involved in heart development (2); skeletal muscle satellite cell migration (3)
